Organism: Homo sapiens
Source: Harmonizome dataset GO Cellular Component Annotations 2015
Set type: cellular component

Genes (1):
CAMP

Gene set: cell wall
The rigid or semi-rigid envelope lying outside the cell membrane of plant, fungal, most prokaryotic cells and some protozoan parasites, maintaining their shape and protecting them from osmotic lysis. In plants it is made of cellulose and, often, lignin; in fungi it is composed largely of polysaccharides; in bacteria it is composed of peptidoglycan; in protozoan parasites such as Giardia species, it's made of carbohydrates and proteins. (Gene Ontology, GO_0005618)
Link: http://amigo.geneontology.org/amigo/term/GO:0005618
